Organism: Saccharomyces cerevisiae S288C
Source: Gene Ontology annotations
Aspect: biological process
Evidence codes: IBA biological aspect of ancestor

Genes annotated directly (1):
- RNH201 (ribonuclease H2 catalytic subunit RNH201): involved in, IBA

GO term: ribonucleotide excision repair
The pathway by which a ribonucleotide is removed from DNA and replaced by a deoxyribonucleotide. The ribonucleotide is incised by RNase H2, and further excised by an endonuclease. The resulting 1 nt gap is then repaired by DNA polymerase and DNA ligase.
Identifier: GO:1990516
Parent terms: is a mismatch repair involved in maintenance of fidelity involved in DNA-dependent DNA replication
